Gene set: ZINEB CTD 00000447
Species: Homo sapiens
Database: Enrichr library DSigDB
Set type: genes related to a drug: targets, kinase assay hits, perturbation signatures and literature links
Resource: http://tanlab.ucdenver.edu/DSigDB/DSigDBv1.0/

Genes (15):
ALDH1A1, ALOX15, CASP3, HDAC3, HDAC6, HPGD, HSD11B2, NFE2L2, NFKB1, NR1I2, SIRT1, SIRT2, SIRT3, TNF, TPO
